Compound: ZM-449829
Species: Homo sapiens
Database: DGIdb

Targets (11):
- ALDH1A1 (aldehyde dehydrogenase 1 family member A1): DTC
- ALOX12 (arachidonate 12-lipoxygenase, 12S type): DTC
- ALOX15 (arachidonate 15-lipoxygenase): DTC
- ALOX15B (arachidonate 15-lipoxygenase type B): DTC
- CYP3A4 (cytochrome P450 family 3 subfamily A member 4): DTC
- EHMT2 (euchromatic histone lysine methyltransferase 2): DTC
- HSD17B10 (hydroxysteroid 17-beta dehydrogenase 10): DTC
- MAPK1 (mitogen-activated protein kinase 1): DTC
- PKM (pyruvate kinase M1/2): DTC
- TP53 (tumor protein p53): DTC
- VDR (vitamin D receptor): DTC
